Organism: Homo sapiens
Source: miEAA, GO Annotations indirect mature

microRNAs (155):
hsa-miR-216a-3p, hsa-miR-548f-3p, hsa-miR-548az-3p, hsa-miR-6785-5p, hsa-miR-657, hsa-miR-181a-5p, hsa-miR-192-5p, hsa-miR-30c-2-3p, hsa-miR-4282, hsa-miR-548aj-5p, hsa-miR-516b-3p, hsa-miR-20a-5p, hsa-miR-548g-3p, hsa-miR-30b-3p, hsa-miR-5692b, hsa-miR-98-3p, hsa-miR-507, hsa-miR-324-3p, hsa-miR-519c-3p, hsa-miR-4432, hsa-miR-4528, hsa-miR-1273h-5p, hsa-miR-4446-5p, hsa-miR-6778-5p, hsa-miR-4678,
hsa-miR-4668-3p, hsa-miR-488-3p, hsa-miR-1185-1-3p, hsa-miR-6880-5p, hsa-miR-296-3p, hsa-miR-4324, hsa-miR-526b-3p, hsa-miR-4795-5p, hsa-miR-519b-3p, hsa-miR-7-5p, hsa-miR-92a-3p, hsa-miR-548v, hsa-miR-345-3p, hsa-miR-548g-5p, hsa-miR-6811-5p, hsa-miR-369-3p, hsa-miR-5006-3p, hsa-miR-129-2-3p, hsa-miR-7162-5p, hsa-miR-4672, hsa-miR-6083, hsa-miR-4789-5p, hsa-miR-6799-5p, hsa-miR-3689c, hsa-miR-32-5p,
hsa-miR-676-5p, hsa-miR-193b-3p, hsa-miR-8060, hsa-miR-518a-5p, hsa-miR-3689b-3p, hsa-miR-5680, hsa-miR-5011-3p, hsa-miR-215-3p, hsa-miR-548aa, hsa-miR-106b-5p, hsa-miR-497-3p, hsa-miR-190a-3p, hsa-miR-6815-3p, hsa-let-7f-1-3p, hsa-miR-106a-5p, hsa-miR-6508-5p, hsa-miR-20b-5p, hsa-miR-1233-3p, hsa-miR-7847-3p, hsa-miR-519d-3p, hsa-miR-135a-5p, hsa-miR-140-3p, hsa-miR-93-5p, hsa-miR-548au-3p, hsa-miR-548o-3p,
hsa-miR-548az-5p, hsa-miR-670-5p, hsa-miR-1233-5p, hsa-miR-4732-3p, hsa-miR-6511b-5p, hsa-miR-3681-3p, hsa-miR-548t-3p, hsa-miR-26b-3p, hsa-miR-548d-3p, hsa-miR-1185-2-3p, hsa-miR-18b-5p, hsa-miR-142-3p, hsa-miR-6516-5p, hsa-miR-548t-5p, hsa-miR-765, hsa-miR-548ar-3p, hsa-miR-6768-5p, hsa-miR-221-3p, hsa-miR-548e-3p, hsa-miR-450b-5p, hsa-miR-432-5p, hsa-miR-4635, hsa-miR-374b-5p, hsa-miR-335-5p, hsa-miR-548f-5p,
hsa-miR-4728-5p, hsa-miR-374a-5p, hsa-miR-8062, hsa-miR-548ap-3p, hsa-miR-548a-3p, hsa-miR-5694, hsa-miR-3680-3p, hsa-miR-5003-3p, hsa-let-7a-3p, hsa-miR-382-3p, hsa-miR-3616-5p, hsa-miR-573, hsa-miR-5011-5p, hsa-miR-126-3p, hsa-let-7b-3p, hsa-miR-1468-3p, hsa-miR-552-3p, hsa-miR-149-3p, hsa-miR-615-3p, hsa-miR-1277-5p, hsa-miR-196a-3p, hsa-miR-1229-3p, hsa-miR-3689a-3p, hsa-miR-548x-5p, hsa-miR-215-5p,
hsa-miR-527, hsa-miR-98-5p, hsa-miR-935, hsa-miR-519a-3p, hsa-miR-5692a, hsa-miR-7106-5p, hsa-miR-125b-5p, hsa-miR-125a-5p, hsa-miR-3916, hsa-miR-516a-3p, hsa-miR-6883-5p, hsa-miR-5692c, hsa-miR-557, hsa-miR-92b-3p, hsa-miR-26b-5p, hsa-miR-129-1-3p, hsa-miR-128-3p, hsa-miR-4755-5p, hsa-miR-3665, hsa-miR-548aw, hsa-miR-4319, hsa-miR-6780a-5p, hsa-miR-17-5p, hsa-miR-6779-5p, hsa-miR-1323,
hsa-miR-431-5p, hsa-miR-5700, hsa-let-7f-2-3p, hsa-miR-135b-5p, hsa-miR-331-3p

microRNA set: phosphatidylcholine transporter activity (GO:0008525)
